Organism: Drosophila melanogaster
Source: Gene Ontology annotations
Aspect: biological process
Evidence codes: IGI genetic interaction; IMP mutant phenotype

Genes annotated directly (13):
- AMPKalpha (AMP-activated protein kinase alpha subunit): involved in, IGI with Rheb PMID:22319582
- dsh (dishevelled): involved in, IMP PMID:26180192
- fz (frizzled): involved in, IMP PMID:26180192
- mmy (mummy): involved in, IMP PMID:28634210
- mTor (mechanistic Target of rapamycin): involved in, IGI with Rheb PMID:22319582
- pk (prickle): involved in, IMP PMID:26180192
- Rac1 (Rac1): involved in, IMP PMID:26180192
- raptor (raptor): involved in, IGI with Rheb PMID:22319582
- Rheb (Ras homolog enriched in brain): involved in, IMP PMID:22319582
- S6k (Ribosomal protein S6 kinase): involved in, IGI with Rheb PMID:22319582
- stan (starry night): involved in, IMP PMID:26180192
- Vang (Van Gogh): involved in, IMP PMID:26180192
- Wnt5 (Wnt oncogene analog 5): involved in, IMP PMID:26180192

GO term: positive regulation of axon guidance
Any process that activates or increases the frequency, rate or extent of axon guidance.
Identifier: GO:1902669
Synonyms: positive regulation of axon pathfinding; up regulation of axon guidance; up regulation of axon pathfinding; up-regulation of axon guidance; up-regulation of axon pathfinding; upregulation of axon guidance
Parent terms: is a positive regulation of neuron projection development; is a regulation of axon guidance
Regulates: positively regulates axon guidance
